Organism: Homo sapiens
Source: Harmonizome dataset Pathway Commons Protein-Protein Interactions
Set type: interacting protein
Association: protein-protein associations from low-throughput or high-throughput protein-protein interaction data
Measurement: association by data aggregation

Genes (9):
ELAVL1, SUPT7L, KAT2B, E2F1, XPO1, TRIM28, CREBBP, TFDP1, UBC

Gene set: SERTAD2
SERTA domain containing 2.  (NCBI Entrez Gene Database, 9792)
Link: http://www.ncbi.nlm.nih.gov/gene/9792
